MOB3A (Homo sapiens): relations recorded in curated interaction databases

MOB3A interacts with AP3M1 (BioGRID) [PMID 37536630]; APP (BioGRID) [PMID 21832049]; ATP2B1 (BioGRID) [PMID 37536630]; CENPC (BioGRID) [PMID 37536630]; COIL (BioGRID) [PMID 37536630]; ELAVL1 (BioGRID) [PMID 19322201]; FBXO7 (BioGRID) [PMID 27503909]; FYTTD1 (BioGRID) [PMID 37536630]; HDHD3 (BioGRID) [PMID 35831314]; HMGCS1 (BioGRID) [PMID 19953087]; IMMT (BioGRID) [PMID 37536630]; LATS1 (BioGRID) [PMID 19739119]; LATS2 (BioGRID) [PMID 19739119]; MAP4K4 (BioGRID) [PMID 37536630]; NAA40 (BioGRID) [PMID 33916271]; NEDD4 (BioGRID) [PMID 19953087]; NEDD4L (BioGRID) [PMID 19953087]; NOP53 (BioGRID) [PMID 37536630]; POLH (BioGRID) [PMID 37536630]; PPP6R1 (BioGRID) [PMID 37536630]; PRKN (BioGRID) [PMID 35256949]; PTPN14 (BioGRID) [PMID 37536630]; SHMT2 (BioGRID) [PMID 37536630]; TGIF1 (BioGRID) [PMID 21516116]; TRIOBP (BioGRID) [PMID 35831314].
MOB3A interacts with TTI1 (BioGRID) [PMID 37536630]; TTN (BioGRID) [PMID 37536630].